Organism: Homo sapiens
Source: Harmonizome dataset ChEA Transcription Factor Targets
Set type: transcription factor
Association: target gene-transcription factor associations from low-throughput or high-throughput transcription factor functional studies
Measurement: association by data aggregation

Genes (447):
RORA, STAT4, TRAF1, LOC100131289, FYN, JAML, INSR, CA6, ZMYND15, PTPN22, CFLAR, HEMK1, TNFAIP3, LINC02914, HK1, TLE5, PALM2AKAP2, PTPRN2, FHIT, STK17B, TNFAIP8, SKI, MTRFR, SEC14L1, SNX1,
SLC3A2, ARL6IP5, ZNF518A, TESPA1, CD6, NABP1, HABP4, KDM6B, SSBP2, IKBKE, PRKN, GGTLC1, MAST3, RAB11FIP4, ZNF570, MEGF8, LOC284648, PTPRE, YPEL5, SOCS1, POLR1A, RASSF3, TSPAN31, TRIM16, IZUMO4,
TPRG1, FOXF1, HMMR, GNPDA1, TMEM71, ARHGAP25, CD2, BATF, N4BP2, WASF2, PPP4R1L, CISH, LOC399715, MAN1C1, LIME1, PRRG2, SGSH, DLGAP5, MAML2, GLB1, ADTRP, GLB1L, ERG, SLC35G6, RAB27B,
CELA3A, TCF3, APOL6, BLTP3B, C3orf18, PITPNB, TLE4, ARRB1, CMTM4, ITPR1, KLHL6, SLFN12L, CCL2, DNAH9, S100A11, PRMT7, ST18, CAPZB, DARS1, FURIN, TBC1D23, RAPGEF1, TEX26, TNRC6B, MYO18A,
MACF1, EVL, RBMS1, HMGA1, TNK1, RALBP1, BCL6, STK16, HIPK1, SOCS3, NELL2, CCDC9B, DIPK1A, SARAF, STAT3, MIR371A, MOB3A, ZNF267, MPRIP, STRADB, AGO2, RRS1, ADAR, ARB2BP, GGACT,
PPTC7, TBX21, ENTPD4, RAB11FIP1, VAV3, DUSP2, BCOR, PTGIR, WNT3, ATG14, PPP3CC, TBC1D2B, TMCO6, KLF12, LOC344967, PPP4R1, PCED1B, GPR171, LCP2, SNPH, ARSJ, CLUHP3, PATL2, HIPK2, SFMBT2,
VIPR2, LOC100128059, FAM9C, CIAO2A, HAPLN3, SORL1, LYSMD2, MSI2, ZNF569, RGS12, TUBA4A, FLCN, NPAS2, LINS1, GMEB2, ADGRV1, GPR17, GRAP2, ANXA11, CDKN2C, LOC728445, ZNF790, ASB7, RASA2, SLC26A11,
SPTBN1, AGAP2, IL1RAP, SH3KBP1, IKZF1, CLEC16A, HDAC4, ME2, SLFN5, EDAR, COPB1, KCNA3, ITK, JCAD, HIVEP2, LRRC28, PSMD7, TMEM43, FIRRM, ARHGEF15, VMP1, SLC39A8, WDFY2, DENND5A, TNFRSF14,
PLEKHB2, CD69, STAG2, SNX9, MPZL3, ZNRF1, PPP1R15A, PPP1R14A, CNOT3, RNF168, CD14, ZFR2, WBP1L, TMEM243, PDE3B, RMI2, ATAD2, MALAT1, MAD1L1, IKZF3, EEIG2, SPINT2, AUTS2, RAB8B, CDC14A,
FCMR, ATP10A, LPIN2, HCCAT5, ITPKB, FOXP1, IL7R, CRYGN, LRRC2, ARMC2, CDCP1, IL2RA, MYO10, MYH9, HRH2, LEPROTL1, KLHDC2, BICDL1, EHD1, NUDCD2, TRIB1, LRRFIP1, AKAP13, PTGR3, CTIF,
STARD4, LOC100130476, CHD3, GZMK, RUNX1, ZBP1, BCL11B, NRCAM, TBC1D4, BCL11A, BACH2, CUBN, NSMCE1, CEP85L, CHST11, MYO3B, NEK8, CD109, MGAT1, RAB7A, ARGFXP2, HECW2, DIP2B, CDC42, ACOXL,
CD8B, ITGB2, BSCL2, P2RY11, SORBS3, BCL2, TANGO6, MGAT5, PPP1CA, CAMK2D, DDB2, MBOAT4, HADH, NDUFA2, IGH, TSHZ1, IL36R, LPIN1, TRA, DHRS7B, JUND, ARRDC2, NSUN7, GLG1, GPR65,
SIX3, FCER2, LINC01554, ST6GAL1, CEACAM21, RASSF5, HEG1, PRDM1, INTS6L, TOX3, MPHOSPH9, CYFIP2, CTNND1, PDE4B, HES7, NCK2, RAB35, FASLG, CREM, PHF12, CHSY1, PRKCH, SYNDIG1, SETBP1, SMPD3,
DYNLT1, SLC39A11, MAP3K14, LDLRAD4, C14orf119, NUP35, FLI1, WWC3, DENND10P1, RUNX1-IT1, SENP7, ANKRD44, NOSIP, SNX10, LYZL6, LPAL2, NOG, CARMIL1, CDH13, NUP210, ATXN1, RFX3, TRMO, ARID5A, IL6R,
MED12L, CD247, CABIN1, RIN3, HES1, UBAC2, CD44, EGR2, CA5A, ACIN1, PLLP, MED15, TG, HAS3, SDK1, RAB22A, INTS13, PARD3B, LOC100131310, ATP11A, EPAS1, IGF1R, PVT1, TMEM131L, TUBA4B,
CUTA, SLC38A1, SHBG, LEF1, RAP1A, ZHX2, CLDN1, TUT7, HNRNPF, TES, IL24, CALD1, FLJ21408, DPP4, PGM1, PLEKHA4, PLEC, SYTL3, RAD51B, STAT5A, MAGIX, PDE9A, HNRNPC, VEZF1, NCR3LG1,
DACH1, DACT1, CHN1, RGCC, GNA15, LY86, TIAM1, GNG3, VPS35L, RAC2, TLCD1, LINC02870, ADHFE1, GPR183, PRSS2, CHD7, PRTFDC1, EPS15L1, MAT2B, RASGRP3, ZNF616, HEMK2, PLN, STK4, TRAF3IP3,
MIR17HG, LOC440149, SUB1, SUSD6, PIK3R5, MYOM2, INO80, TRAK2, ARID1A, SELPLG, ISY1, IRF4, ACTN1, SYNGAP1, MAPKAPK3, NFATC3, KIF13B, TTC39C, SLA, ZNF704, LAMA2, FGFR1OP2

Set: STAT6
signal transducer and activator of transcription 6, interleukin-4 induced. The protein encoded by this gene is a member of the STAT family of transcription factors. In response to cytokines and growth factors, STAT family members are phosphorylated by the receptor associated kinases, and then form homo- or heterodimers that translocate to the cell nucleus where they act as transcription activators. This protein plays a central role in exerting IL4 mediated biological responses. It is found to induce the expression of BCL2L1/BCL-X(L), which is responsible for the anti-apoptotic activity of IL4. Knockout studies in mice suggested the roles of this gene in differentiation of T helper 2 (Th2) cells, expression of cell surface markers, and class switch of immunoglobulins. Alternative splicing results in multiple transcript variants.[provided by RefSeq, May 2010] (NCBI Entrez Gene Database, 6778)
Link: http://www.ncbi.nlm.nih.gov/gene/6778
